BRCA1-C complex
Canis lupus familiaris, Gene Ontology annotations

A protein complex that contains the BRCA1-BARD1 heterodimer, CtIP and Mre11/Rad50/NBS1 (M/R/N) complex, and binds to DNA at DNA damage sites. BRCA1-C binding ta damaged DNA is required for DNA damage-induced Chk1 phosphorylation and the G2/M transition checkpoint.

Identifier: GO:0070533
Parent terms: is a nuclear protein-containing complex
Aspect: cellular component
Evidence codes: IBA biological aspect of ancestor; IEA electronic annotation

Genes annotated directly (6):
- BARD1 (BRCA1 associated RING domain 1): part of, IBA
- BRCA1 (BRCA1 DNA repair associated): part of, IBA; IEA
- LOC102156002 (BRCA1-associated RING domain protein 1-like): part of, IBA
- MRE11 (MRE11 homolog, double strand break repair nuclease): part of, IEA
- RAD50 (RAD50 double strand break repair protein): part of, IEA
- RBBP8 (RB binding protein 8, endonuclease): part of, IEA
